Organism: Mus musculus
Source: MSigDB 2026.2.Mm, GO biological process

Members (80):
- Rptor (regulatory associated protein of MTOR, complex 1)
- Ep300 (E1A binding protein p300)
- Mtor (mechanistic target of rapamycin kinase)
- Insr (insulin receptor)
- Ifng (interferon gamma)
- Tigar (Trp53 induced glycolysis regulatory phosphatase)
- Slc2a6 (solute carrier family 2 (facilitated glucose transporter), member 6)
- Htr2a (5-hydroxytryptamine (serotonin) receptor 2A)
- Flcn (folliculin)
- App (amyloid beta precursor protein)
- Prkaca (protein kinase, cAMP dependent, catalytic, alpha)
- Adra1b (adrenergic receptor, alpha 1b)
- Hif1a (hypoxia inducible factor 1, alpha subunit)
- Zbtb20 (zinc finger and BTB domain containing 20)
- Ppp1r3d (protein phosphatase 1, regulatory subunit 3D)
- Trp53 (transformation related protein 53)
- Trex1 (three prime repair exonuclease 1)
- Phkg2 (phosphorylase kinase, gamma 2 (testis))
- Ogt (O-linked N-acetylglucosamine (GlcNAc) transferase (UDP-N-acetylglucosamine:polypeptide-N-acetylglucosaminyl transferase))
- Myc (Myc proto-oncogene, bHLH transcription factor)
- Prxl2c (peroxiredoxin like 2C)
- Ppargc1a (peroxisome proliferative activated receptor, gamma, coactivator 1 alpha)
- Uchl1 (ubiquitin carboxy-terminal hydrolase L1)
- Eif6 (eukaryotic translation initiation factor 6)
- Ppp2ca (protein phosphatase 2 (formerly 2A), catalytic subunit, alpha isoform)
- Psen1 (presenilin 1)
- Src (src proto-oncogene, non-receptor tyrosine kinase)
- Myog (myogenin)
- Ins1 (insulin I)
- Ins2 (insulin II)
- Slc4a1 (solute carrier family 4 (anion exchanger), member 1)
- Slc4a4 (solute carrier family 4 (anion exchanger), member 4)
- Arnt (aryl hydrocarbon receptor nuclear translocator)
- Git1 (GIT ArfGAP 1)
- Prkag1 (protein kinase, AMP-activated, gamma 1 non-catalytic subunit)
- Gpd1 (glycerol-3-phosphate dehydrogenase 1 (soluble))
- Ier3 (immediate early response 3)
- Ppp1ca (protein phosphatase 1 catalytic subunit alpha)
- Trim63 (tripartite motif-containing 63)
- Gck (glucokinase)
- P2rx7 (purinergic receptor P2X, ligand-gated ion channel, 7)
- Mir1a-1 (microRNA 1a-1)
- Prkag2 (protein kinase, AMP-activated, gamma 2 non-catalytic subunit)
- Cbfa2t3 (CBFA2/RUNX1 translocation partner 3)
- Zbtb7a (zinc finger and BTB domain containing 7a)
- Nupr1 (nuclear protein transcription regulator 1)
- Hmgb1 (high mobility group box 1)
- Jmjd8 (jumonji domain containing 8)
- Aldob (aldolase B, fructose-bisphosphate)
- Phkb (phosphorylase kinase beta)
- Ppp1cb (protein phosphatase 1 catalytic subunit beta)
- Phka1 (phosphorylase kinase alpha 1)
- Ncor1 (nuclear receptor co-repressor 1)
- Fbp1 (fructose bisphosphatase 1)
- Ppp1r3e (protein phosphatase 1, regulatory subunit 3E)
- Mir1a-2 (microRNA 1a-2)
- Ddit4 (DNA-damage-inducible transcript 4)
- Pomc (pro-opiomelanocortin-alpha)
- Mtch2 (mitochondrial carrier 2)
- Stat3 (signal transducer and activator of transcription 3)
- Il3 (interleukin 3)
- Igf1 (insulin-like growth factor 1)
- Actn3 (actinin alpha 3)
- Adcy10 (adenylate cyclase 10)
- Prkaa1 (protein kinase, AMP-activated, alpha 1 catalytic subunit)
- Mlxipl (MLX interacting protein-like)
- Mlst8 (MTOR associated protein, LST8 homolog (S. cerevisiae))
- Ppara (peroxisome proliferator activated receptor alpha)
- Hsd11b1 (hydroxysteroid 11-beta dehydrogenase 1)
- Pfkfb1 (6-phosphofructo-2-kinase/fructose-2,6-biphosphatase 1)
- Prkag3 (protein kinase, AMP-activated, gamma 3 non-catalytic subunit)
- Sirt6 (sirtuin 6)
- Hdac4 (histone deacetylase 4)
- Gapdhs (glyceraldehyde-3-phosphate dehydrogenase, spermatogenic)
- Scarb2 (scavenger receptor class B, member 2)
- Prkaa2 (protein kinase, AMP-activated, alpha 2 catalytic subunit)
- Ppp1r3c (protein phosphatase 1, regulatory subunit 3C)
- Esrrb (estrogen related receptor, beta)
- Arl2 (ADP-ribosylation factor-like 2)
- Ppp1r3b (protein phosphatase 1, regulatory subunit 3B)

Gene list: GOBP_REGULATION_OF_CARBOHYDRATE_CATABOLIC_PROCESS
regulation of carbohydrate catabolic process
Exact source: GO:0043470
